# bilateral optic nerve hypoplasia

Organism: Rattus norvegicus
Source: Rat Genome Database disease ontology annotations
Evidence codes: ISO sequence orthology

An optic nerve disease characterized by isolated optic nerve hypoplasia or aplasia that has material basis in heterozygous mutation in the PAX6 gene on chromosome 11p13.

Genes annotated directly (1):
- Pax6 (paired box 6): ISO from CTD; ISO from OMIM; ISO from ClinVar PMID:10234503

Identifier: DOID:0111531
Synonyms: familial bilateral optic nerve hypoplasia; ISOLATED OPTIC NERVE HYPOPLASIA; isolated optic nerve hypoplasia/aplasia; ONH
Parent terms: is a autosomal dominant disease; is a septooptic dysplasia; is a optic nerve disease
